GO term: MutSbeta complex
Species: Sus scrofa
Database: Gene Ontology annotations
Description: A heterodimer involved in binding to and correcting insertion/deletion mutations. In human the complex consists of two subunits, MSH2 and MSH3.
Identifier: GO:0032302
Synonyms: MSH2/MSH3 complex
Parent terms: is a mismatch repair complex; is a nuclear protein-containing complex
Aspect: cellular component
Evidence codes: IEA electronic annotation

Genes annotated directly (2):
- MSH2 (mutS homolog 2): part of, IEA
- MSH3 (mutS homolog 3): part of, IEA
